Set: TAL1 MEL cell line mm9
Species: Mus musculus
Database: Enrichr library ENCODE TF ChIP-seq 2015
Set type: target genes near binding peaks of a transcription factor in ChIP experiments
Resource: http://genome.ucsc.edu/ENCODE/downloads.html

Genes (2289):
0610030E20Rik, 0610039K10Rik, 1110036E04Rik, 1300002E11Rik, 1600010M07Rik, 1700001K23Rik, 1700007J10Rik, 1700008J07Rik, 1700020M21Rik, 1700025G04Rik, 1700028E10Rik, 1700034J05Rik, 1700034P13Rik, 1700056E22Rik, 1700072O05Rik, 1700084E18Rik, 1700086O06Rik, 1700096J18Rik, 1700101I11Rik, 1700125G22Rik, 1810062O18Rik, 1810064F22Rik, 2010109A12Rik, 2010204K13Rik, 2210416O15Rik,
2310010J17Rik, 2310061I04Rik, 2410002F23Rik, 2410004B18Rik, 2810403D21Rik, 2900060B14Rik, 3110001I22RIK, 3300005D01Rik, 4632427E13Rik, 4833417C18Rik, 4930417O22Rik, 4930444M15Rik, 4930453N24Rik, 4930461G14Rik, 4930465K10Rik, 4930474N09Rik, 4930522O17Rik, 4930557J02Rik, 4930578N18Rik, 4930581F22Rik, 4932414J04Rik, 4933405D12Rik, 4933405L10Rik, 4933416M07Rik, 4933431E20Rik,
4933440J02Rik, 5031425E22Rik, 5033406O09Rik, 5430416N02Rik, 5430440P10Rik, 5730403I07Rik, 5730405O15Rik, 5730460C07Rik, 6030458C11Rik, 6030468B19Rik, 6430548M08Rik, 9130008F23Rik, 9230112J17Rik, 9330117O12Rik, 9330133O14Rik, A130010J15Rik, A3galt2, A930009A15Rik, A930017M01Rik, A930018P22Rik, A930019D19Rik, A930024E05Rik, AA986860, Aacs, Aasdh,
Aasdhppt, AB124611, Abca3, Abcb10, Abcb4, Abcb6, Abcc4, Abcc5, Abcc6, Abcf2, Abcf3, Abcg4, Abhd15, Abhd16a, Abhd2, Abhd8, Abi3, Abl1, Ablim3, Acap3, Acbd5, Ache, Ackr1, Acod1, Acp1,
Acp5, Acsl1, Acss1, Actrt3, Acyp1, Adam17, Adam32, Adam9, Adamts3, Adat3, Adck5, Adcy6, Adgrg5, Adissp, Adora1, Adprh, Adrb2, Aff1, Aff3, Aff4, Agap3, Agbl5, Agfg2, Ago1, Agpat5,
Agr2, Ahctf1, Ahcyl1, Ahcyl2, Ahsa2, AI427809, AI462493, AI467606, AI747448, Aifm2, Airn, Ak1, Ak8, Akap10, Akap6, Akap7, Akap8l, Akna, Akt1, Alas2, Aldh18a1, Aldh4a1, Aldh8a1, Aldh9a1, Alg6,
Alg9, Alkbh1, Alox5, Aloxe3, Alpk3, Amd1, Amd2, Amfr, Ang, Angptl4, Ankfy1, Ankrd26, Ankrd33b, Ankrd48, Ankrd55, Ankrd61, Ankzf1, Ano10, Anp32b, Anp32e, Antkmt, Anxa2, Dao, Ap1g2, Ap1m2,
Ap2a1, Ap2a2, Ap5s1, Apbb1ip, Apeh, Aph1a, Aplp2, Apobec3, Apobr, Apoe, Apol11a, Apol11b, Appl2, Aqp1, Aqp3, Aqp8, Arap3, Arel1, Arf5, Arhgap21, Arhgap25, Arhgap4, Arhgdia, Arhgdib, Arhgdig,
Arhgef1, Arhgef11, Arhgef12, Arhgef25, Arhgef40, Arid5a, Arih1, Ark2n, Arl4d, Arl6ip1, Arl8b, Arln, Armc9, Arrb1, Arrb2, Arrdc3, Art4, Artn, Asap1, Asb1, Asb17, Asb17os, Asb6, Asf1a, Asic4,
Ate1, Atf1, Atg2a, Atg4b, Atg4d, Atg9a, Atmin, Atp13a1, Atp13a3, Atp2a3, Atp2b4, Atp2c1, Atp5if1, Atp5mc1, Atp6v0a1, Atp6v0e, Atp6v1e1, Atp7b, Atp8a1, Atp8b2, Rad54l, AV051173, Aven, AW011738, AW046200,
Azin1, B230206H07Rik, B230217O12Rik, B2m, B3galt4, B3gnt3, B4galnt1, B4galt1, B4galt3, B930059L03Rik, B9d2, Babam2, Bach1, Bag1, Bag2, Bak1, Bambi, Banp, Baz1a, Baz2a, Bbs12, BC002163, BC018242, BC021767, BC028528,
BC031361, BC037704, BC048644, BC049762, BC056474, BC107364, Bcas3, Bcas3os1, Bcat2, Bcdin3d, Bckdk, Bcl2, Bcl2l13, Bclaf1, Bex4, Bfar, Bid, Bloc1s2, Bloc1s5, Bltp3a, Blvrb, Bmerb1, Bmpr2, Bola3, Borcs7,
Braf, Brd2, Brd7, Brd9, Brms1, Brms1l, Brwd3, Bsdc1, Bsg, Btaf1, Btbd19, Btc, Btg2, Btn1a1, Btnl10, C030037D09Rik, C1galt1, C230035I16Rik, C2cd2l, C330018D20Rik, C3ar1, C8g, C920006O11Rik, Ca1, Cabin1, Cacna1f,
Cacul1, Calhm2, Calm2, Calr, Camsap2, Camsap3, Camta1, Canx, Cap2, Capg, Capn1, Capn10, Capza1, Capza2, Casp12, Casp3, Cat, Catsper2, Cbfa2t3, Cbl, Ccar1, Ccdc102a, Ccdc107, Ccdc117, Ccdc137,
Ccdc157, Ccdc171, Ccdc186, Ccdc22, Ccdc63, Ccdc77, Ccdc97, Ccl25, Ccl9, Ccnd2, Ccne1, Ccni, Ccnl1, Ccr1, Ccr1l1, Ccr3, Ccrl2, Cct3, Cct6a, Cd151, Cd180, Cd200r1, Cd200r3, Cd200r4, Cd226,
Cd248, Cd274, Cd44, Cd53, Cd82, Cda, Cdan1, Cdc14b, Cdc25a, Cdc42ep1, Cdc42ep2, Cdc42ep4, Cdc5l, Cdc6, Cdcp2, Cdk20, Cdk4, Cdk5, Cdk5rap3, Cdkn2aip, Cdr2, Cela1, Celf6, Cenpa, Cenph,
Cenpt, Cenpv, Cep350, Cep43, Cep55, Cep57, Cep70, Cep97, Cers2, Ces2g, Cetn3, Cetn4, Cfap119, Cfap57, Cfap96, Chd1, Chd9, Chek2, Chmp5, Chn1, Chordc1, Chp1, Chpf, Ciao1, Ciao2a,
Cib1, Cic, Cimap1b, Cirsr, Cish, Cited4, Ciz1, Ckap2l, Cks2, Clca1, Clca2, Clca4c-ps, Clcn3, Clcn6, Cldn13, Cldn34c1, Clec10a, Clec12a, Clec4a1, Clec4e, Clic1, Clk3, Clk4, Cln3, Cln8,
Clns1a, Clptm1, Clrn3, Clstn3, Cluh, Clybl, Cmas, Cmtm6, Cmtr1, Cndp2, Cnnm4, Cnr2, Cog1, Colec11, Commd7, Comt, Comtd1, Coq6, Cox16, Cox6a1, Cox6c, Cpa1, Cpa3, Cpne7, Cpox,
Cpsf2, Cpsf7, Cpt1a, Cracr2a, Crat, Crebbp, Crebzf, Creg1, Crip2, Crisp1, Crk, Crlf3, Crocc, Cryba4, Cs, Csf2, Csf2rb, Csf2rb2, Csgalnact2, Csk, Cst7, Ctbp1, Ctdnep1, Ctla2a, Ctrl,
Ctsb, Ctse, Ctsw, Cuedc1, Cul4b, Cwc27, Cxcr4, Cxxc1, Cxxc5, Cyb561d1, Cyb5d1, Cyb5r3, Cygb, Cyp17a1, Cyp2b10, Cyp4b1-ps2, Cyp4f41-ps, Cyp4x1, Cyren, D030028A08Rik, D030056L22Rik, D17H6S53E, D330041H03Rik, D330050I16Rik, D430020J02Rik,
D5Ertd605e, D730005E14Rik, Daam1, Daglb, Dapp1, Dazap1, Dbn1, Dbp, Dcaf11, Dcaf5, Dcaf7, Dcaf8, Dck, Dctpp1, Dcun1d3, Ddah2, Ddit3, Ddost, Ddx21, Ddx23, Ddx28, Ddx31, Ddx39a, Ddx47, Ddx56,
Dedd2, Def6, Def8, Defb8, Degs1, Dele1, Dennd10, Dennd1a, Dennd2c, Dennd6a, Depdc1b, Derl1, Derl2, Dgat1, Dgcr2, Dgcr8, Dguok, Cit, Dhdh, Dhodh, Hrh2, Dido1, Disp2, Dlg4, Dlst,
Dlx1, Dmap1, Dmkn, Dnaaf10, Dnaaf19, Dnaja3, Dnaja4, Dnajb11, Dnajb2, Dnajb3, Dnajb6, Dnajc10, Dnajc13, Dnajc16, Dnajc19, Dnajc8, Dnm2, Dock8, Dohh, Dok2, Dok3, Donson, Dr1, Drc10, Drosha,
Dstn, Dstyk, Dtwd1, Dtymk, Dus2, Dus3l, Dusp10, Dusp28, Dusp3, Dusp6, Dync2i1, Dync2i2, Dynlt2b, Dynlt4, E130112N10Rik, E130215H24Rik, E230016K23Rik, E230016M11Rik, E2f1, E2f8, E330020D12Rik, E330033B04Rik, E4f1, Eaf1, Ebna1bp2,
Ebp, Ece1, Ect2, Edem3, Eef2, Efcab8, Efhd2, Eftud2, Egfl8, Egr3, Ehbp1l1, Eif2ak1, Eif3b, Eif3i, Eif4ebp1, Eif4g1, Eif5b, Eif6, Elavl1, Elf1, Elmo2, Elp2, Elp5, Emc10, Emc9,
Eml3, Emp3, Enkd1, Entr1, Eola1, Ep400, Epb41, Epb42, Epn1, Epor, Eprn, Erbb3, Erbin, Erln, Ermap, Ermardl1, Ero1a, Espnl, Esrra, Esyt1, Etohd2, Evi5, Exd1, Exoc7, Exosc1,
F2, F2r, F420014N23Rik, F630206G17Rik, F8a, Fadd, Fads3, Fahd1, Fam110c, Fam117b, Fam131b, Fam161b, Fam169a, Fam234b, Fam241a, Fam3a, Fam53a, Fam72a, Fam76a, Fam76b, Fam89b, Farsa, Fbl, Fbp2, Fbxo3,
Fbxw11, Fbxw4, Fbxw5, Fbxw7, Fcf1, Fcgr1, Fcgr3, Fech, Fen1, Fermt3, Fes, Fez2, Ffar1, Fgf2, Fgf21, Fgr, Fhip2a, Fibcd1, Fis1, Fkbp1a, Fkbp1b, Fkbp8, Fli1, Flot1, Flt3l,
Fmc1, Foxh1, Frrs1, Ftdc2, Fth1, Ftl1, Furin, Fxn, Fyb1, G3bp1, G6pc3, Gabarap, Gabarapl1, Gabpb1, Gadd45a, Gadd45g, Gal3st2c, Galk1, Galnt1, Galnt7, Garin5a, Gas2l1, Gata1, Gatc, Gbgt1,
Gclm, Gde1, Gdf5, Gdf9, Gdpgp1, Gemin8, Gfap, Gfi1b, Gfpt1, Gfpt2, Gga1, Ggct, Ggta1, Gid8, Gin1, Gins4, Gja6, Glipr2, Glo1, Glrx, Glrx2, Glrx5, Gls, Gltpd2, Gm10432,
Gm10433, Gm10640, Gm10658, Gm10785, Gm10804, Gm11346, Gm11696, Gm12505, Gm12530, Gm13032, Gm13363, Gm13375, Gm14023, Gm14137, Gm14164, Gm14634, Gm15328, Gm15441, Gm15471, Gm15760, Gm15772, Gm15880, Gm16287, Gm16617, Gm16675,
Gm16894, Gm17762, Gm19461, Gm20337, Gm2061, Gm21057, Gm2518, Gm2848, Gm3219, Gm4251, Gm4371, Gm4532, Gm4598, Gm4890, Gm5129, Gm5547, Gm5901, Gm6607, Gm7244, Gm7367, Gmds, Gna11, Gna13, Gnat2, Gnb1,
Gngt2, Gnl3l, Gnpda1, Gnptab, Golga7b, Golt1a, Golt1b, Got1l1, Gp1ba, Gp5, Gp9, Gpatch1, Gpbar1, Gpbp1, Gpcpd1, Gpd1, Gpr146, Gpr183, Gps2, Gpx1, Gramd4, Grap2, Grcc10, Grin1, Grk5,
Grk6, Grm6, Grn, Grsf1, Grtp1, Gsdma3, Gse1, Gsk3a, Gsta4, Gstm5, Gstp2, Gstt4, Gtf2b, Gtf2e2, Gtf2ird2, Gtf3c1, Gtf3c4, Gtf3c6, Gtpbp2, Gucd1, Gusb, Gypa, Gypc, H13, H1f1,
H1f4, H1f8, H2-DMa, H2-DMb2, H2-T11-ps, H2-T23, H2-T24, H2ac18, H2ac19, H2ac20, H2ac21, H2ac23, H2bc21, H2bc23, H2bc24, H2bc6, H3c1, H3c13, H3c14, H3c15, H3c6, H4c1, H4c14, H4c16, H4c17,
H4c18, H4c3, H4c4, H4c6, Hace1, Hadh, Hagh, Haus1, Haus4, Haus8, Havcr2, Hbb-b1, Hbb-b2, Hbb-bs, Hbb-y, Hcfc2, Ppox, Hdac6, Hdac7, Hddc3, Hdlbp, Hectd1, Hectd3, Hemgn, Herc1,
Hfe, Hic1, Higd1a, Hint3, Hipk1, HIST1H2AP, Hivep1, Hk1os, Hmbs, Hmg20b, Hmga2-ps1, Hmgb2, Hmgxb3, Hnmt, Hnrnpf, Hnrnph1, Hnrnph3, Hook2, Hoxc6, Hscb, Hsp90aa1, Hspb9, Hyal2, Hycc1, I730030J21Rik,
I830077J02Rik, Iba57, Ibtk, Icam2, Icam4, Icam5, Icmt, Id1, Ier3, Ier5, Ifi30, Ifi47, Ifngr1, Ifngr2, Ifrd2, Ift172, Iftap, Igfbp4, Igll1, Igtp, Ikbkg, Il1b, Il1bos, Il1r2, Il1rap,
Il20ra, Il4, Il5ra, Il6, Il6ra, Il9r, Ilrun, Impdh2, Inafm1, Inf2, Ing1, Ing5, Inhca, Ino80c, Insig1, Ints15, Ints6l, Iqce, Irag2, Irak2, Irf2, Irgm1, Irgm2, Irgq, Isca1,
Isca2, Isg15, Isg20, Isoc2a, Ist1, Isy1, Itfg2, Itga2b, Itga4, Itgb2, Itgb3, Itgb7, Itm2a, Itm2b, Itpkc, Izumo4, Jak2, Josd1, Jpx, Kat2a, Kat2b, Kat6b, Katnal2, Katnip, Kazald1,
Kbtbd3, Kcnab3, Kcnk6, Kcnn4, Kcnq1, Kctd11, Kctd13, Kctd14, Kctd6, Kctd7, Kdg4, Kdm2b, Kdm5a, Rbp2, Kdm6a, Kdm6b, Kel, Kif23, Kifc5b, Kiss1r, Klf1, Klf10, Klhl22, Klhl24, Klhl6, Klra1,
Kmt2e, Knl1, Krcc1, Lamtor1, Lamtor2, Laptm4a, Laptm5, Larp1, Lbr, Lcmt2, Lct, Ldha, Leprot, Lgals1, Lgals3bp, Lgals4, Lgals7, Lgmn, Lgr5, Limd2, Lipa, Lmna, Lmo2, Lonrf1, Lpcat2,
Lpin2, Sap25, Lrig2, Lrp10, Lrrc1, Lrrc25, Lrrc39, Lrrc57, Lrrc75a, Lrrc8a, Lrrfip2, Lrwd1, Lsm7, Lsmem1, Lst1, Ltb4r1, Ltc4s, Luzp1, Ly6g6f, Lyl1, Lyn, Lypd8, Lyrm1, Lysmd1, Macir,
Macroh2a3, Malat1, Man2a2, Man2b1, Manbal, Map1lc3b, Map1s, Map2k2, Map2k4, Map3k1, Map3k14, Map3k20, Map3k6, Mapk14, Mapkapk2, Marchf6, Mars1, Mast1, Mat2b, Matn1, Mbnl1, Mc1r, Mcam, Mcph1, Mcpt2,
Mdc1, Mdm2, Me2, Med14, Med17, Med6, Med7, Mef2a, Mef2d, Megf9, Mepce, Metap2, Mettl3, Mettl6, Mfsd2b, Mfsd6, Mgat4b, Mgst2, Mgst3, Mia2, Mical1, Micall2, Micos10, Mier3, Mims2,
Mindy1, Mink1, Mir101b, Mir132, Mir142, Mir146b, Mir1894, Mir1900, Mir1930, Mir1932, Mir212, Mir21a, Mir223hg, Mir3069, Mir3089, MIR3096, Mir3103, Mir3108, Mir5114, Mir5122, Mir5123, Mir5135, Mir804, Mir98, Mirlet7f-2,
Mirt1, Mis12, Mkln1, Mkln1os, Mlec, Mmaa, Mmd, Mmgt2, Mmp28, Mob1a, Mob2, Mob3a, Mocs1, Mgat1, Mon1b, Mospd3, Mov10, Mplkip, Mpp2, Mppe1, Mpzl2, Mroh1, Mrpl1, Mrpl11, Mrpl15,
Mrpl20, Mrpl34, Mrpl38, Mrpl52, Mrpl9, Mrps18b, Mrps23, Mrps28, Ms4a2, Ms4a3, Msh5, Msh6, Msi2, Msmb, Mst1, Mst1r, Mt1, Mta2, Mtf1, Mtf2, Mtfr1, Mtfr1l, Mtfr2, Mthfd1l, Mthfr,
Mtmr12, Mtmr2, Mto1, Mturn, Muc13, Mvd, Mx2, Mybl2, Myct1, Myh10, Myl12a, Mylip, Mynn, Myo1a, Myo1c, Myo9b, Myocos, N4bp2, N4bp2l2, Naa38, Naaa, Naaladl1, Nab1, Naga, Naif1,
Nanos2, Nanp, Nap1l1, Nat8f1, Nat9, Natd1, Nav1, Ncapg2, Nckap1, Nckipsd, Ncln, Ncoa4, Ndel1, Ndst2, Ndufa13, Ndufa3, Ndufb9, Ndufs2, Ndufs5, Neat1, Nedd4, Nek8, Neurl1b, Neurl3, Nfam1,
Nfatc2ip, Nfe2l2, Nfkbie, Nfxl1, Nfya, Nherf4, Nhlrc4, Nin, Ninj1, Ninl, Nipbl, Nipsnap2, Nisch, Nkain3, Nkiras2, Nlgn2, Nlrp10, Nlrx1, Nmral1, Nob1, Noc3l, Noct, Myc, Nolc1, Nomo1,
Nono, Nop53, Nos3, Npc2, Nphp1, Nprl3, Nqo2, Nr1d2, Nr2f1, Nr4a2, Tec, Nrap, Nrgn, Nrm, Nsmaf, Nt5c, Nt5c3, Nt5dc1, Nt5dc3, Ntn3, Nucb1, Nudt19, Nudt22, Numbl, Nup107,
Nup88, Nupr1, Nusap1, Nutf2, Nutf2-ps1, Nxf1, Nxpe2, Nxpe4, Nxpe5, Oaf, Oard1, Oas3, Oasl1, Oaz1, Oaz1-ps, Ocel1, Ociad1, Ocrl, Ogfrl1, Oip5, Oprd1, Optc, Nrp, Or10j3b, Or2ab1,
Or2y3, Or4e2, Or52d1, Or52z1, Or55b4, Or5m3b, Or6a2, Or6k2, Or6p1, Orai3, Orc2, Orc5, ORF61, Ormdl3, Osbpl2, Osbpl7, Oscar, Osm, Ostm1, Otos, Otud5, Otud6b, Oxld1, Oxsr1, P2rx1,
P2rx3, P2rx4, P2rx7, P4hb, Pacc1, Pacs2, Padi3, Paip2, Pak6, Pank4, Paqr7, Paqr9, Pard6b, Parl, Parn, Parp1, Parp16, Parvb, Patl1, Patz1, Pcdhgc5, Pck2, Pcp2, Pcyox1l, Pdcd4,
Pdcd6ip, Pde4a, Pde4dip, Pde6b, Pde9a, Pdgfb, Pdia2, Pdia3, Pdk1, Pdpk1, Pdxk-ps, Pdzd7, Pelo, Pes1, Pex11a, Pex5, Pf4, Pfkl, Pfkm, Pfkp, Pfn3, Pgam2, Pgls, Pgm2l1, Pgs1,
Pheta1, Pheta2, Phf10, Phf13, Phf21b, Phf5a, Pi16, Picalm, Pigl, Pign, Pigq, Pigv, Pik3cb, Pik3r6, Pilra, Pilrb1, Pilrb2, Pinx1, Pip5k1b, Pira6, Pirb, Pithd1, Pitpnc1, Pitrm1, Pkd1l2,
Pkd1l3, Pkd2l2, Pkhd1l1, Pklr, Pkm, Pkn2, Pla2g10, Pla2g10os, Pla2g4a, Pla2g4c, Plaa, Plagl2, Platr7, Plcb3, Plcl2, Pld4, Plek2, Plekha4, Plekha6, Plekhf2, Plekhg3, Plekhh3, Plekhj1, Plekho2, Plekhs1,
Plet1, Plgrkt, Plin3, Pln, Plpp5, Plscr2, Plscr3, Plvap, Plxdc1, Pmf1, Pml, Pmpca, Pnkp, Pnn, Pno1, Pnp, Pnpo, Podxl, Pofut1, Pogz, Polb, Polg, Polr2a, Polr3e, Polr3h,
Polr3k, Pom121, Pop1, Popdc2, Ppa1, Ppan, Ppcdc, Ppif, Ppip5k2, Ppm1a, Ppm1d, Ppm1g, Ppp1cb, Ppp1r10, Ppp1r13b, Ppp1r15a, Ppp1r15b, Ppp1r36dn, Ppp1r37, Ppp2r1b, Ppp2r5b, Ppp3cb, Ppp4r1l-ps, Ppp4r2, Ppp6r2,
Ppy, Prcc, Prdm11, Prdx1, Prdx2, Prdx3, Prdx6, Prelid2, Prelid3b, Prg2, Primpol, Prkab1, Prkag1, Prkar1a, Prkca, Prmt3, Prmt5, Prokr1, Proser2, Prpf18, Prpf4b, Prr13, Prr14l, Prrc1, Prtn3,
Prune1, Psat1, Psen2, Psg16, Pskh1, Psmb8, Psmb9, Psmd4, Psme1, Psme3, Psmf1, Psph, Ptdss2, Ptgdr2, Ptger4, Ptma, Ptp4a1, Ptpa, Ptpn6, Ptpn7, Ptpre, Lars1, Ptprj, Ptprs, Ptprv,
Pttg1ip, Puf60, Pum1, Pusl1, Pycr2, Pygo2, Pyroxd2, Qpctl, R3hdm1, R3hdm4, Rab11a, Rab13, Rab14, Rab19, Rab21, Rab22a, Rab30, Rab35, Rab40c, Rab42, Rab4a, Rab5c, Rab8b, Rabep2, Rabepk,
Rabgap1l, Rabgef1, Rabggta, Rac2, Rad23a, Rad23b, Rad51b, Ralb, Ralbp1, Ranbp2, Rapgef6, Rars1, Rasal1, Rasgef1c, Rasgrp2, Rasl11b, Rassf3, Rbbp7, Rbck1, Rbks, Rbm15b, Rbm33, Rbm38, Rbm39, Rbm3os,
Rbm41, Rbm43, Rbms2, Rcn1, Rchy1, Rcsd1, Rec8, Recql, Redrum, Reep6, Relch, Reps2, Resf1, Rexo2, Rfc2, Rfc5, Rfesd, Rgs1, Rgs18, Rhag, Rhbdd3, Rhd, Rhog, Rhot2, Rida,
Rint1, Ripor1, Ripply1, Ripply3, Rmc1, Rmdn3, Rmnd5a, Rmnd5b, Rmrp, Rnase4, Rnase6, Rnaseh2a, Rnasel, Rnd2, Rnf121, Rnf123, Rnf13, Rnf139, Rnf145, Rnf167, Rnf181, Rnf19a, Rnf26, Rnf40, Rngtt,
Rnpc3, Rnps1, Rnu11, Rogdi, Rom1, Rpain, Rpia, Rpl23a, Rpl26, Rpl36, Rpl36a, Rpl37a, Rpl41, Rplp1, Rpp25, Rpp38, Rps15a, Rps26, Rpusd4, Rraga, Rsad1, Rsrp1, Rsu1, Runx3, Rwdd3,
Rybp, S100a4, Cabp1, S100z, S1pr1, S1pr4, Sacm1l, Samd14, Samsn1, Sapcd1, Sapcd2, Sart1, Sass6, Sbno2, Scamp4, Scarb1, Scarb2, Scarna13, Scd2, Scd4, Scn11a, Scnm1, Scrib, Scrn1, Scrn3,
Scrt1, Scyl2, Sdc1, Sde2, Sdhaf2, Sdhd, Sec11c, Sec14l1, Sec14l2, Sec23ip, Sec24a, Seh1l, Selenbp1, Selenoi, Selenom, Sema4f, Senp1, Senp5, Senp8, Septin1, Septin2, Septin8, Serbp1, Serinc1, Serinc3,
Sesn2, Wbp4, Sf3a1, Sf3a2, Sf3b1, Sft2d2, Sfxn3, Sfxn5, Sgca, Sgf29, Sgip1, Sgsh, Sh2b3, Sh3bp1, Sh3glb1, Sh3kbp1, Sh3tc2, Sh3yl1, Shank3, Shbg, Shld1, Shmt2, Shq1, SIGLEC5, Sik3,
Sike1, Simc1, Sin3a, Sipa1, Sir2l1, Siva1, Skil, Slc12a4, Slc12a6, Slc16a10, Slc16a13, Slc17a4, Slc18a2, Slc1a4, Slc1a5, Slc22a15, Slc22a20, Slc22a23, Slc22a3, Slc22a4, Slc25a1, Slc25a11, Slc25a21, Slc25a25, Slc25a28,
Slc25a38, Slc25a43, Slc25a51, Slc26a1, Slc26a11, Slc28a2b, Slc2a6, Slc2a9, Slc30a10, Slc30a9, Slc34a3, Slc35b1, Slc35e2, Slc35e4, Slc37a1, Slc37a3, Slc38a12, Slc38a5, Slc39a2, Slc39a6, Slc39a8, Slc40a1, Slc43a1, Slc43a3, Slc44a1,
Slc46a3, Slc48a1, Slc4a1, Slc51a, Slc52a3, Slc60a2-ps2, Slc66a2, Slc68a2, Slc6a3, Slc6a9, Slc7a15, Slc7a1, Slc7a5, Slc9a1, Slf2, Slfn14, Slfn5, Slirp, Slk, Slx4, Smad3, Smap1, Smap2, Smarcc1, Smcr8,
Smg5, Smg6, Smg8, Smg9, Smim1, Smim13, Smim3, Smim5, Smpd1, Smpd5, Sms, Smtnl1, Smu1, Smyd1, Snap23, Snca, Snhg10, Snhg12, Snhg14, Snhg16, Snhg20, Snora16a, Snora44, Snora61, Snord12,
Snord16a, Snord37, Snord57, Snord99, Snrnp40, Snrpd2, Snrpd3, Sntb2, Snx14, Snx21, Snx22, Snx32, Snx9, Soat2, Socs7, Sowaha, Sp140l1, Sp4, Spaca9, Spata25, Spata31f1b, Spef1, Spg21, Sphk1, Spi1,
Spink4, Spire2, Spn, Spon2, Spopl, Sppl2b, Spr, Spry4, Spryd3, Spryd4, Spsb2, Spta1, Sptb, Sptssa, Spty2d1, Srd5a3, Add1, Srebf2, Srek1ip1, Srgap2, Srgn, Srp54a, Srp54b, Srp54c, Srr,
Srrm1, Srsf1, Srsf4, Srsf5, Ssbp2, Ssr1, Ssr2, Ssrp1, Ssx2ip, St3gal1, St3gal2, St3gal4, St3gal5, St7l, Stab1, Stab2, Stard10, Stat5a, Stat5b, Stau1, Stim1, Stk10, Stk11, Stk25, Stmp1,
Stom, Stx11, Stx17, Stx1a, Stx2, Stx4a, STXBP3A, Sugct, Sult6b2, Sun1, Supt4a, Susd1, Susd6, Syne3, Syt11, Syvn1, Tab1, Tacc3, Taco1, Taf12, Taf1c, Taldo1, Tango2, Taok3, Tap1,
Tapbpl, Tarbp1, Tatdn1, Tatdn2, Tbc1d1, Tbc1d13, Tbc1d15, Tbc1d22b, Tbc1d24, Tbca, Tbccd1, Tbl1xr1, Tbl3, Tbrg4, Tbxas1, Tceanc, Tcirg1, Tcp10a, Tcp11l1, Tcp11l2, Tdrd9, Tead3, Tedc2, Tef, Tesmin,
Tespa1, Tfg, Tfr2, Tfrc, Thap1, Thap4, Thap6, Them6, Thra, Thtpa, Thumpd2, Thy1, Tiam1, Ticam1, Tifa, Tigar, Tigd3, Tigit, Timm8a2, Timm8b, Tinagl1, Tipin, Tirap, Tlcd4, Tlcd5,
Tlk1, Tlnrd1, Tm2d2, Tm6sf2, Tm9sf3, Tm9sf4, Tmc6, Tmc8, Tmed1, Tmem120b, Tmem123, Tmem127, Tmem129, Tmem131l, Tmem135, Tmem144, Tmem14c, Tmem150a, Tmem150b, Tmem179b, Tmem198, Tmem202, Tmem210, Tmem217, Tmem221,
Tmem223, Tmem234, Tmem250, Tmem258, Tmem278, Tmem86b, Tmem88, Tmem95, Tmod1, Tmod3, Tmprss9, Tmt1a, Tmub1, Tmx1, Tnfaip2, Tnfrsf14, Tnip1, Tnip2, Tnk2, Tnk2os, Tnks, Tnnc1, Tnni3, Tollip, Tom1,
Tomm20l, Tomm70a, Tomt, Top3a, Top3b, Tpcn1, Tprg1l, Tprkb, Tra2b, Traf5, Trap1a, Trappc9, Treml1, Treml2, Triap1, Trim10, Trim12c, Trim15, Trim16, Trim44, Trim56, Trim58, Trim59, Trim8, Trip13,
Trmt13, Trp53, Trp53i13, Trpc2, Trpm2, Trpt1, Trpv2, Trub1, Tspan32, Tspan5, Tspan8, Tspo2, Tspyl3, Tssk6, Ttc12, Ttc39a, Ttpal, Tuba4a, Tubb3, Tubb4b, Tubgcp5, Tut4, Tvp23b, Txlng, Txn2,
Txndc11, Txnip, Txnrd2, U2af1, Uba7, Ubap1l, Ubash3a, Ube2f, Ube2frt, Ube2l6, Ube2o, Ube2q1, Ube2r2, Uba52, Ubl3, Ublcp1, Ubn2, Ubqln4, Ubr1, Ubxn11, Ubxn2b, Ubxn4, Uckl1os, Ufsp2, Ugcg,
Ugp2, Ugt1a6a, Ugt1a6b, Uimc1, Unc119, Unc13d, Unc45a, Unc93b1, Upf2, Uqcrq, Urod, Usb1, Usp14, Usp15, Usp18, Usp2, Usp33, Usp39, Usp4, Usp46, Usp49, Usp7, Usp9x, Utp6, Utrn,
Vamp2, Vamp8, Vars1, Vat1, Vaultrc5, Vcl, Vcpip1, Vegfb, Vill, Vim, Vpreb1a, Vps37b, Blm, Vrk2, Vsir, Vti1b, Vwa8, Wapl, Wasf2, Wbp2, Wdr13, Wdr55, Wdr74, Wdr83, Wdr93,
Wdsub1, Wincr1, Wipf1, Wipi1, Wnk4, Wrap53, Wrn, Wwp2, Xpo7, Xpot, Xrcc2, Xrn2, Ybx3, Ykt6, Ylpm1, Ypel3, Ypel4, Ythdf2, Ywhaz, Zbtb1, Zbtb12, Zbtb17, Zbtb18, Zbtb24, Zbtb25,
Zbtb37, Zbtb39, Zbtb48, Zbtb5, Zbtb7a, Zc3h10, Zc3h13, Zc3h3, Zc3h4, Zc3hav1, Zcchc12, Zcchc17, Zdhhc14, Zdhhc16, Zeb2, Zeb2os, Zfand4, Zfp1, Zfp106, Zfp143, Zfp219, Zfp251, Zfp275, Zfp28, Zfp316,
Zfp319, Zfp335, Zfp354c, Zfp385a, Zfp395, Zfp398, Zfp407, Zfp472, Zfp54, Zfp553, Zfp592, Zfp593, Zfp593os, Zfp609, Zfp623, Zfp652os, Zfp69, Zfp706, Zfp715, Zfp740, Zfp787, Zfp809, Zfp821, Zfp839, Zfp882,
Zfp935, Zfp974, Zfp983, Zfyve26, Zfyve27, Zmynd11, Znhit6, Zranb2, Zranb3, Sp2, Zrsr2-ps1, Zzz3
